Organism: Xenopus tropicalis
Source: Gene Ontology annotations
Aspect: cellular component
Evidence codes: IBA biological aspect of ancestor

Genes annotated directly (1):
- kash5 (KASH domain containing 5): is active in, IBA

GO term: meiotic spindle pole
Either of the ends of a meiotic spindle, a spindle that forms as part of meiosis, where spindle microtubules are organized; usually contains a microtubule organizing center and accessory molecules, spindle microtubules and astral microtubules.
Identifier: GO:0090619
Parent terms: is a spindle pole; part of meiotic spindle
